Regulator: HIVEP2 (HIVEP zinc finger 2)
Species: Homo sapiens
Database: RegNetwork

Targets (7):
HLA-A, HLA-B, HLA-C, HLA-E, HLA-F, HLA-G, RFX1
